# Lassa mammarenavirus Z protein

Organism: Homo sapiens
Source: Enrichr library Virus-Host PPI P-HIPSTer 2020
Set type: human proteins that interact, or are predicted to interact, with a virus or viral protein
Resource: http://phipster.org/

Genes (27):
GSTP1 FHL3 GSTA5 TK1 ESR1 STAT3 MSN GRB2 TGFB1I1 ARHGEF4 SUB1 TRIM28 RNF2 LIMD1 SMAD3 STAT1 B2M TSG101 LPXN BAG3 SRC CUL1 BRCA1 VARS1 NMT1
SMAD7 GSTA3
